Organism: Mus musculus
Source: Mouse Genome Informatics, Mammalian Phenotype annotations of single-gene genotypes

Genes whose perturbation gives this phenotype (1):
- Foxb1 (forkhead box B1): Foxb1<tm1Pgr>/Foxb1<tm1Pgr> PMID:9409663; Foxb1<tm1Pgr>/Foxb1<tm1Pgr> PMID:15654859; Foxb1<tm1Lby>/Foxb1<tm1Lby> PMID:11170346

Phenotype: abnormal mammillary body morphology
any structural anomaly of the protrusion at the posterior end of the hypothalamus that contains hypothalamic nuclei
Identifier: MP:0004162
Parent terms: is a abnormal diencephalon morphology
